Transcription factor: Fos (Fos proto-oncogene, AP-1 transcription factor subunit)
Species: Mus musculus
Database: TFLink, small-scale evidence

Targets (60):
- Ccl5 (C-C motif chemokine ligand 5): chromatin immunoprecipitation assay, inferred by curator [GTRD, TRRUST]; PMID 19828633, 29087512, 27924024
- Tinagl1 (tubulointerstitial nephritis antigen-like 1): chromatin immunoprecipitation assay, inferred by curator [GTRD, TRRUST]; PMID 21810604, 29087512, 27924024
- Il6 (interleukin 6): chromatin immunoprecipitation assay, inferred by curator [GTRD, TRRUST]; PMID 20351184, 29087512, 27924024
- Igk (immunoglobulin kappa chain complex): inferred by curator [TRRUST]; PMID 7816634, 29087512; inferred by curator [TRRUST]; PMID 7816634, 29087512
- Csf3 (colony stimulating factor 3 (granulocyte)): chromatin immunoprecipitation assay, inferred by curator [GTRD, TRRUST]; PMID 22284418, 29087512, 27924024
- Crh (corticotropin releasing hormone): inferred by curator [TRRUST]; PMID 10517666, 29087512
- Fam89b (family with sequence similarity 89, member B): chromatin immunoprecipitation assay, inferred by curator [GTRD, TRRUST]; PMID 27924024, 29087512, 12379279
- Nanos2 (nanos C2HC-type zinc finger 2): inferred by curator [TRRUST]; PMID 7508407, 29087512, 14565925
- Nck2 (non-catalytic region of tyrosine kinase adaptor protein 2): chromatin immunoprecipitation assay, inferred by curator [GTRD, TRRUST]; PMID 27924024, 29087512, 11514578
- Nacc1 (nucleus accumbens associated 1, BEN and BTB (POZ) domain containing): chromatin immunoprecipitation assay, inferred by curator [GTRD, TRRUST]; PMID 14521994, 29087512, 27924024
- Fos (Fos proto-oncogene, AP-1 transcription factor subunit): chromatin immunoprecipitation assay, inferred by curator [GTRD, TRRUST]; PMID 1900040, 27924024, 29087512, 1482049
- Srr (serine racemase): chromatin immunoprecipitation assay, inferred by curator [GTRD, TRRUST]; PMID 15681805, 29087512, 27924024
- Plau (plasminogen activator, urokinase): chromatin immunoprecipitation assay, inferred by curator [GTRD, TRRUST]; PMID 15558021, 29087512, 27924024
- Egr1 (early growth response 1): chromatin immunoprecipitation assay, inferred by curator [GTRD, TRRUST]; PMID 29087512, 27924024, 3140220
- Krt18 (keratin 18): inferred by curator [TRRUST]; PMID 29087512, 1696235
- Ifne (interferon epsilon): inferred by curator [TRRUST]; PMID 15217985, 29087512
- Igkv10-96 (immunoglobulin kappa variable 10-96): inferred by curator [TRRUST]; PMID 7816634, 29087512
- Acvr1 (activin A receptor, type 1): chromatin immunoprecipitation assay, inferred by curator [GTRD, TRRUST]; PMID 29087512, 27924024, 16637060
- Gria1 (glutamate receptor, ionotropic, AMPA1 (alpha 1)): chromatin immunoprecipitation assay, inferred by curator [GTRD, TRRUST]; PMID 27924024, 29087512, 18292343
- Pomc (pro-opiomelanocortin-alpha): inferred by curator [TRRUST]; PMID 1663213, 29087512
- Tpsab1 (tryptase alpha/beta 1): inferred by curator [TRRUST]; PMID 29087512, 16730810
- Th (tyrosine hydroxylase): inferred by curator [TRED]; PMID 17202159
- Tgfb1 (transforming growth factor, beta 1): chromatin immunoprecipitation assay, inferred by curator [GTRD, TRRUST]; PMID 29087512, 27924024, 16637060
- Jun (Jun proto-oncogene, AP-1 transcription factor subunit): chromatin immunoprecipitation assay, inferred by curator [GTRD, TRRUST]; PMID 12181441, 22001392, 29087512, 27924024
- Trp53 (transformation related protein 53): chromatin immunoprecipitation assay, inferred by curator [GTRD, TRRUST]; PMID 10348347, 29087512, 10082525, 27924024
- Hmgcr (3-hydroxy-3-methylglutaryl-Coenzyme A reductase): chromatin immunoprecipitation assay, inferred by curator [GTRD, TRRUST]; PMID 19095962, 29087512, 27924024
- Nfe2l2 (nuclear factor, erythroid derived 2, like 2): chromatin immunoprecipitation assay, inferred by curator [GTRD, TRRUST]; PMID 19671797, 29087512, 27924024
- Gnrh1 (gonadotropin releasing hormone 1): inferred by curator [TRRUST]; PMID 9795199, 29087512
- Bdnf (brain derived neurotrophic factor): chromatin immunoprecipitation assay, inferred by curator [GTRD, TRRUST]; PMID 29087512, 27924024, 11925568
- Tslp (thymic stromal lymphopoietin): inferred by curator [TRRUST]; PMID 22284418, 29087512
- Nr3c1 (nuclear receptor subfamily 3, group C, member 1): inferred by curator [TRRUST]; PMID 9657066, 29087512
- Il27 (interleukin 27): chromatin immunoprecipitation assay, inferred by curator [GTRD, TRRUST]; PMID 21482740, 29087512, 27924024
- Acp5 (acid phosphatase 5, tartrate resistant): chromatin immunoprecipitation assay, inferred by curator [GTRD, TRRUST]; PMID 29087512, 27924024, 15073183
- Mmp2 (matrix metallopeptidase 2): chromatin immunoprecipitation assay, inferred by curator [GTRD, TRRUST]; PMID 29087512, 27924024, 16258061
- Src (src proto-oncogene, non-receptor tyrosine kinase): chromatin immunoprecipitation assay, inferred by curator [GTRD, TRRUST]; PMID 15541355, 29087512, 27924024
- Cxcl15 (C-X-C motif chemokine ligand 15): inferred by curator [TRRUST]; PMID 29087512, 12218154
- Socs3 (suppressor of cytokine signaling 3): chromatin immunoprecipitation assay, inferred by curator [GTRD, TRRUST]; PMID 27924024, 29087512, 18571793, 17947670
- Ngf (nerve growth factor): chromatin immunoprecipitation assay, inferred by curator [GTRD, TRRUST]; PMID 7869421, 10940355, 27924024, 2111020, 29087512
- Slc10a2 (solute carrier family 10, member 2): inferred by curator [TRRUST]; PMID 24309182, 29087512
- Wee1 (WEE 1 homolog 1 (S. pombe)): chromatin immunoprecipitation assay, inferred by curator [GTRD, TRRUST]; PMID 29087512, 27924024, 11500387
- H2-K1 (histocompatibility 2, K1, K region): chromatin immunoprecipitation assay, inferred by curator [GTRD, TRRUST]; PMID 27924024, 29087512, 2978263; inferred by curator [TRRUST]; PMID 29087512, 2978263
- Stim1 (stromal interaction molecule 1): chromatin immunoprecipitation assay, inferred by curator [GTRD, TRRUST]; PMID 29087512, 25016017, 27924024
- Penk (preproenkephalin): chromatin immunoprecipitation assay, inferred by curator [GTRD, TRRUST]; PMID 2512642, 29087512, 27924024
- Dcstamp (dendrocyte expressed seven transmembrane protein): chromatin immunoprecipitation assay, inferred by curator [GTRD, TRRUST]; PMID 17402846, 29087512, 27924024
- Nefl (neurofilament, light polypeptide): chromatin immunoprecipitation assay, inferred by curator [GTRD, TRRUST]; PMID 29087512, 27924024, 8180132
- Ppp1r3b (protein phosphatase 1, regulatory subunit 3B): chromatin immunoprecipitation assay, inferred by curator [GTRD, TRRUST]; PMID 27924024, 29087512, 11123319
- Grik2 (glutamate receptor, ionotropic, kainate 2 (beta 2)): inferred by curator [TRRUST]; PMID 29087512, 11925568
- Nos2 (nitric oxide synthase 2, inducible): chromatin immunoprecipitation assay, inferred by curator [GTRD, TRRUST]; PMID 7508407, 29087512, 27924024, 14565925
- Spi1 (Spi-1 proto-oncogene): chromatin immunoprecipitation assay, inferred by curator [GTRD, TRRUST]; PMID 9988737, 29087512, 27924024
- Mapk8 (mitogen-activated protein kinase 8): chromatin immunoprecipitation assay, inferred by curator [GTRD, TRRUST]; PMID 29087512, 27924024, 9746785
- Il2 (interleukin 2): inferred by curator [TRRUST]; PMID 1305903, 29087512, 8092900, 1737937
- Mt1 (metallothionein 1): chromatin immunoprecipitation assay, inferred by curator [GTRD, TRRUST]; PMID 14627804, 29087512, 27924024
- Nfatc1 (nuclear factor of activated T cells, cytoplasmic, calcineurin dependent 1): inferred by curator [TRRUST]; PMID 29087512, 15073183
- Il1rl1 (interleukin 1 receptor-like 1): chromatin immunoprecipitation assay, inferred by curator [GTRD, TRRUST]; PMID 10208434, 29087512, 27924024
- Star (steroidogenic acute regulatory protein): inferred by curator [TRRUST]; PMID 29087512, 14673133
- Bmp2 (bone morphogenetic protein 2): inferred by curator [TRRUST]; PMID 29087512, 18495116
- Mmp9 (matrix metallopeptidase 9): chromatin immunoprecipitation assay, inferred by curator [GTRD, TRRUST]; PMID 29087512, 27924024, 22858579
- Pdpn (podoplanin): chromatin immunoprecipitation assay, inferred by curator [GTRD, TRRUST]; PMID 29087512, 18757399, 27924024
- Srxn1 (sulfiredoxin 1 homolog (S. cerevisiae)): inferred by curator [TRRUST]; PMID 29087512, 18761713
- Tff2 (trefoil factor 2 (spasmolytic protein 1)): inferred by curator [TRRUST]; PMID 29087512, 19541923
